Regulon: AT3G24120 binding targets (part 1 of 3)
Species: Arabidopsis thaliana
Database: Plant Cistrome DAP-seq (O'Malley et al. 2016)
Family: G2like
Product: Homeodomain-like superfamily protein
GEO sample: GSM1925315
Assay: DAP-seq on native, methylated leaf genomic DNA
Peaks: 33768
Target rule: peak summit from 1,000 bp upstream to 200 bp downstream of the gene start

Genes with a peak near their start (8731):
AT3G21460, AT3G24000, AT5G26250, VND1, AT3G54580, PAP19, AT5G50335, AT5G56160, MIR399f, AT3G16600, AAP4, AT4G23271, AT3G10430, AT2G22660, AT5G07020, AT1G04970, AT3G61800, AT5G40700, AT4G27580, AT5G48270, LOG3, AT3G48200, CYP96A10, AT3G04050, AT1G70820,
AT1G79160, AT5G46080, AREB3, AT2G33730, APD1, AT4G19430, AT1G71060, AT4G01790, AT4G12405, NRPB10, UNE14, AT3G26960, ARR15, ALY3, AT4G34960, AT4G21865, AT5G28690, MAKR5, AT1G47370, AT4G30540, GONST2, FLA17, ATSERAT3;1, LON2, AT1G34320,
AT1G55680, AT5G66310, AT1G47970, AT4G36700, AT5G23490, AT3G51750, MEF19, bZIP23, AT1G48170, AT2G23118, MGT2, AT4G15715, AT5G22870, GPT2, AT2G17860, AT5G18320, AT2G20613, AT1G75200, ChiC, INH3, VEL1, AT5G51910, AT4G40080, VIP1, GOX3,
ER, AT5G28500, EMB2107, PATL2, AT5G54660, AT5G45410, AT5G60140, AT1G58420, AT1G61930, AT5G46810, AT1G75600, AT4G00872, TPPC, AT5G41530, AT1G23120, MYB62, AT2G47950, AT3G59500, AT5G12040, AT3G14250, AT5G12400, AT1G15030, AT1G26680, AT1G28500, AT5G40810,
TBL26, WRKY32, AT1G63080, AT1G17640, PHB5, AT3G03773, RALFL11, AT5G38670, AT5G50115, SRG3, PDLP8, AT1G77560, AT5G52990, RVE2, AT3G21410, PIP2;4, COP9, AT1G34770, AT5G63170, AT1G11860, MYB115, MKK4, AT1G77400, MUB5, UMAMIT23,
ARO1, AT5G12010, AT3G15357, HIT1, AT1G13490, SUB1, AT2G27590, PAE1, ACS, AT5G38890, AT3G43910, HAT3.1, MIR171a, AT5G62998, AT5G35740, WRKY12, ABCI19, AT5G50915, TTG1, AT1G22010, LRX2, NRPB9B, UGLYAH, ABCA4, BGLU19,
CYP71B28, AT1G76580, AT5G17262, PGLP2, AT1G44414, HO2, AT4G34750, LOS1, SPPL1, AT1G27690, AT4G26210, AT5G14080, eIF6A, AT2G15025, AT1G67365, AT3G22730, AT1G60720, AT5G05200, AT1G10780, AT4G18220, AT2G44070, NSH4, GAPCP-1, APG7, AT5G47510,
AT2G22100, AT3G12385, AT2G28220, BZIP25, AT5G48570, AT3G13980, AT1G19500, MIR826a, AT1G65484, ALA2, AT3G10530, AT2G14660, AT1G49460, RER1, AT5G02080, OEP16-3, AT2G32970, CRSH, AIL6, AAE2, MIR156b, AT5G02060, AT2G46060, SIZ1, GPS1,
AT3G06830, AT3G06895, ENODL22, AT2G05995, ARA6, AT3G09340, AT2G29654, AT1G29710, AT5G65685, CIPK5, AT4G35110, AT4G32750, AT5G25010, OCT6, GRXS13, URED, FAP2, AT4G32375, AT3G22040, AT1G04210, CAT5, ATCHX7, LPA3, AT1G65900, GAUT4,
TTL, UBP8, AT5G62890, DUR3, SUVH6, AT2G44020, CMPG2, AT1G21770, AT1G72350, PBL1, AT3G24715, RAB28, AT3G28710, AT1G09280, EXT3, AT1G79480, AT5G25415, AT5G06540, AT5G22390, AT5G38180, EMB2279, XTH32, RPA1A, bZIP7, AT1G67150,
AT5G27560, emb1187, PNC2, AT5G27120, AT2G31850, CEL5, AT4G18530, RTFL8, KICP-02, DET3, FACE2, CID7, AT1G56700, AT1G08845, AT2G28810, AT1G04480, AT5G16860, AT2G04400, MAPKKK21, U6-26, AT1G68200, AT3G21371, AT2G47200, SEOR1, AT3G13030,
AT1G75810, AT3G23020, AT4G29950, AT2G46670, AT4G03010, HAK5, AT1G58280, AT3G15650, PRA1.H, CAX11, Hrd1A, AT5G29624, AT1G35900, AT3G60210, AT1G06515, AT3G51340, GLTP2, PLDALPHA2, LHCA2, LQY1, AT5G42740, RBL1, SLD5, AT1G60070, AT3G27150,
AT1G16740, OLEO2, AGL29, AT1G23590, HMGB1, AT5G64320, AT4G34330, VAR1, AT3G09570, AT1G53265, BZIP34, AT5G63230, AT1G01490, AT5G45745, ARI15, AT1G59860, ATP-PRT1, AT5G66564, UBP15, AT2G34400, PUB39, GH9A1, GATA15, ADG1, MAG1,
AT5G19830, AT1G63210, AT2G43371, AT3G51730, AT4G11540, AT3G02700, FTSH12, GLE1, AT3G28250, MCC1, SDG14, AT1G10720, AT3G24332, AT4G25150, AT4G31450, AT5G52890, AT4G19900, AT5G67610, AT3G49480, AT4G09830, AT1G52857, AT5G57330, AT1G75140, LBD8, AT3G46875,
AT4G11590, AT3G20240, AT4G17670, AT3G21790, AT1G31490, CLE22, AT3G26040, LHCB4.1, ATCAD4, ATARCA, AT5G01732, AT3G53810, AT5G01750, VPS46.2, MEF3, AT5G40960, AT4G02760, GSTU2, AMT1;2, AGP7, AT3G25130, SOS1, AT2G45910, AT3G50620, TRFL7,
AT3G05160, AT2G39650, AT3G58600, AT5G55565, AT1G51538, AT1G19200, AT5G46871, AT1G15385, AT2G32050, ACT11, AT3G27490, PP2-B1, AT3G08870, NEDD1, AT4G00890, MAPKKK19, PLC1, AT3G44713, IRT1, PHO2, AT1G32740, AT1G48570, SS3, AT2G27080, AT4G00305,
AT1G75360, CIP4.1, AT1G17147, EME1A, PMT2, AT4G18725, AT4G15660, TUA4, AT2G33170, WRKY22, RAN-1, AT2G44370, ULT1, AT3G07350, AT5G61940, AT1G77815, AT1G56270, AT1G33340, AT2G44000, AT4G00170, AT1G74580, HAG2, MEF20, PCNA1, SDE5,
AT4G27250, PWP2, PIP5K3, NAS3, AT4G12650, AT4G19930, AT1G76965, ABCB23, AT2G24320, AT3G01142, AT1G30090, AT3G50925, SCL21, AMY2, AT1G80520, CYP81D5, AT4G32600, AT2G45750, EYE, AT2G37800, AT3G01360, AT5G53880, CBSX4, AT1G33850, AT5G22860,
AT2G45126, AT4G08878, AT3G17152, AT1G04780, AT1G49220, ECT5, COBL5, RBL3, AT1G33110, CIPK4, CDC25, AT3G23470, FUT13, emb1417, MIR157c, LSH2, HEMC, AT5G26300, AT4G27720, AT4G13500, AT5G16410, AT3G61370, AT3G11000, ABCG20, AT5G62570,
AT2G24550, RDM4, AT5G59055, DOF2.4, AT5G63120, XPL1, AT2G24285, AT1G53400, AT5G16453, AT3G51238, AT2G20740, AT3G62988, NIP1;2, AT1G46840, IAA16, BBX27, IDA, WAKL6, AT3G63290, ARFB1A, AT4G37100, AT2G42660, SNRK2.10, ARP8, SBT3.12,
ASG1, AT1G29620, AT1G20735, ENODL6, AT5G42170, HVA22J, HDG1, AT5G16890, AT1G15450, WRKY47, AT2G40450, SDG40, PPa6, AT1G55525, AT5G45500, RGLG3, AT1G12411, TTN5, AT1G79190, MTACP-1, BRI1, UGT71B1, AT3G46840, AT5G18250, AHA10,
ABCB4, THH1, AT1G58060, AT1G06210, AT4G10890, AT7SL-1, AT2G34460, AT1G72030, ARR3, AT3G18900, AT5G37030, AT3G28695, AT5G02435, AT2G01755, AT1G18485, NAPRT1, CPZ, SHP1, BGLU28, AT3G15420, RLP32, AT1G61670, P5CS2, MIR408, UGT76E12,
AT1G16830, IAA19, AT2G19280, AT2G36580, ATSPO11-1, MIR416, AT1G18490, NBS1, HUB1, AT3G02315, AT4G17616, CYP710A4, GPX4, DFO, AT1G51040, AT4G26830, AT3G25240, AT2G19700, AT2G39430, KCS16, AT5G19540, AT3G15640, AT5G64505, AT1G20790, AT3G14172,
AT5G28262, CHX19, AT1G79130, AT4G02010, HCEF1, NRS/ER, AT3G13370, HDA6, OASB, AT5G47440, UMAMIT19, TRM25, RKF3, GDPD2, AT2G26380, AT2G20480, AT5G14560, SPX2, AT1G62333, AT1G52155, AT3G10405, CRR41, AT3G14580, KEA1, AT5G63700,
RAB7A, PBE1, AT2G44260, AT1G20100, AT4G03250, PAB7, PHS1, AT3G49744, AT2G05752, PMEI5, AT5G15948, NF-YA7, AT5G46960, SAG12, NIT4, CLE43, AT1G20580, AT5G24250, MEE56, APL1, MIR319a, AT1G35320, AT3G25720, AT1G67238, SCE1,
AT3G14890, AT5G21130, E12A11, AT5G51270, MYB113, AT3G60480, AT5G42290, AT5G35604, VPS2.2, AT1G05670, HVA22H, AT5G44065, AT5G51650, AT1G56630, AT1G49280, AT2G39850, PYL6, AT4G14370, GSTF3, AT4G22650, OZF1, MRLK, AT5G11500, NAC023, AT2G43465,
AT3G62640, SNX2a, AT3G25011, CDT1B, AT4G39720, EMB2765, AT4G37295, AT2G41250, AT5G65030, AT1G01910, AT5G51795, AT1G56020, bZIP52, AT5G61510, AT4G18950, AT3G06320, CAF1a, AT4G20350, AT2G33830, AT1G31772, AT5G41970, AT3G15710, PAH2, VPS26A, MTN1,
AT3G17670, GSL8, POP4, AT3G22240, AT1G49015, SAUR28, AT4G01895, AT1G16520, AT5G37670, AT1G18486, PAP6, RLK, AT4G31680, ZAT11, ACR4, AT5G63150, AT4G22850, ATI1, FTIP1, AT1G73600, MCD1, AT3G52240, LGT8, AT1G60320, Fh5,
AT2G21930, AT3G06962, LTA2, AT1G09812, AT3G07920, MIR775, AT1G32730, AT5G47980, AT3G58200, GSK1, ACP1, BRG1, AT2G28105, AT4G16355, AT1G62310, ULP1B, WRKY17, ML5, AT4G00500, NAS2, GulLO2, AT3G01705, CYP714A1, PK1, PAP15,
AT5G64170, AT4G16008, KCO2, AT5G50740, LCR30, AT4G39925, AT1G73980, ABCA12, AT1G05550, AT1G65220, AT5G54480, PP2-A9, ARPC1A, AT3G03500, AT4G24170, AT2G35747, MYB24, AT4G17505, AT1G22230, BCP1, LCR17, AT2G20070, AT3G26450, AT3G51010, GATL6,
AT1G11520, CIPK9, AT4G38120, AT1G80130, RGLG4, AT3G19240, RL1, AHG11, PRP39, PLDP2, RL3, IPS1, NLP7, AT5G24340, SNRK2.3, AT2G31710, GSL05, MBD02, AT4G10470, AT1G80440, AT1G33490, AT2G27430, XTH12, LSH1, CKX3,
AT2G43180, ARD1, TAS1A, DSS1(V), AT4G18840, EXPA9, FAF2, AT1G80150, NAP, SAG18, AT5G07225, AT5G45490, ARI9, AT5G60680, AT1G22140, AT3G57320, MYB84, AT4G37235, AT1G53163, AT2G37900, AT2G22955, AT2G27670, RLP29, LON1, AT4G25870,
AT5G04047, AT1G60670, AT1G69485, NOI, G3Pp2, AT5G10580, AT2G32750, AT1G50740, NAC088, AT3G52155, AT1G02670, AT1G27190, AAPT2, AT3G52030, AT3G08030, AT1G15757, AT3G59290, AT3G01060, STL2P, AT5G07740, OPT2, VIK, MUR1, AT1G69160, AT3G48060,
AT1G06750, MIR399a, PGSIP3, CRS1, AT2G27260, AT1G01310, UGT72E2, CDC20.1, CRR22, AT1G18180, AT1G70600, AT4G12750, AT1G51805, AT5G60290, AT4G11810, PSD1, AT2G27402, AT5G11750, PDLP4, EXPA8, SAP7, MBD4, AT3G21380, UAH, AT5G43520,
AT3G43230, AT1G67930, AT1G78172, SAB, SK20, AT4G17680, AT1G67470, AT1G69523, AT1G53930, AT5G18970, AT5G52420, ADCL, AT1G58037, AT1G16930, A/N-InvB, EGY2, AT4G01030, AT1G66110, AT1G76550, AT3G18957, SYTC, ENOC, AT3G12860, MBD9, AT1G66510,
AT3G03790, EMB2296, GlcNAc1pUT1, AT1G18810, NdhO, AT1G19070, AT1G05780, AT3G61280, AT1G49650, CRK8, AT1G55630, AT2G16030, AT1G23201, AT3G04650, PS2, GC5, AT1G14810, AT3G13225, AT2G41160, AT1G26320, AR401, AT3G45230, AT2G43140, AT2G24395, AT4G37250,
AT2G03430, GCH, OFP4, AT5G45430, AT3G27570, PRK, AT1G14330, IBS1, AT1G53820, AT5G06560, AT1G09390, HTA7, AT2G29605, AT4G21216, NLP1, AT3G09405, AT4G11550, MYB114, AT2G34110, AT1G01100, DPD1, CDR1, SGT1B, CTF18, AT1G28540,
DREB2B, AT1G70500, RALFL22, AT2G20150, AT2G36280, CBL6, AT5G54620, OXP1, AT5G42895, AGL103, CEF, ACHT3, EMB1586, UPF3, AT3G45430, AT5G15180, AT5G21080, AHP2, AT5G58660, AT1G01130, HCF152, SDN2, AT4G28811, BKI1, delta-ADR,
RHD2, AT2G40350, AT1G45236, AT4G29240, AT2G42150, NP3, AT2G41710, TRH1, AT4G00750, AT5G56190, AT2G29800, EEL, AT4G38900, GH9A3, AT2G36300, PDE149, AT5G63490, TDP1, CYP81F2, GGP3, RIE1, RPP4, VIIIA, AT4G27435, RR12,
AT3G15770, SRC2, AT5G56310, AT3G28570, SYP21, COG0212, AT1G60370, AT5G42146, CYP702A1, ERF1, ARF1, AT4G39810, DSS1(I), RHB1A, AT1G29210, AT2G45290, SKP2B, AT5G47860, AT5G53140, AT1G61850, GATA13, AT4G27900, AT5G08450, AT3G52535, AT1G76185,
SYP132, AT4G23590, NF-YA5, AGL19, AT1G12630, CIPK17, AT5G27650, AT1G47400, AT2G38350, AT5G15420, CAX4, AT2G18240, SSL1, UMAMIT35, AT3G51510, PC-MYB1, AT5G50350, AT1G15140, OFP11, AT5G58640, AT3G29375, AT2G41790, AT2G41000, AT1G34050, NCED9,
NHX4, AT4G35810, AT4G29310, KAT2, AT3G52210, AT3G22968, AT1G21540, AT1G28120, AT5G39895, AT1G06760, NF-YC12, AT1G32020, LYK4, AT2G40316, AT4G33740, AT2G16510, SSI2, AT2G22120, GEX3, AT4G29370, AT2G29820, AT1G10740, AT2G07120, MIR413, AT2G45600,
FLA20, CERK1, AT5G66053, AT1G14550, AT4G14240, AT1G70185, AT2G21390, AT4G20970, PFD1, ZIP5, AT3G47836, HMA4, AT3G45540, AT1G06830, AT3G26730, AT2G37555, AT5G67050, AT5G34780, GIF3, AT3G47120, SUVR2, AT1G29200, RRC1, AT3G14600, 4CL5,
AT3G45090, AT3G06335, AT5G40060, AT4G28706, AT3G56030, ZPR3, AXR3, PDLP7, SUMM2, AT1G27260, AT2G34190, AT3G09035, CCX4, AT4G37520, AT5G18210, AT4G14820, AAP8, AT1G05770, AT5G23930, AT2G05420, LCR24, AT3G30580, APK4, AT1G63190, AT1G58055,
RPF2, AT3G14730, NAS4, AT4G23970, AT5G53440, AT4G35170, CRK5, CLC-C, AT1G07760, AT4G20290, AT5G56370, AL6, AT5G60940, AT5G49710, BEH1, ARD4, AT2G29810, IQD24, TMT3, TOPII, ATSAC1B, C/VIF2, AT2G37400, AT1G55210, RABA2c,
AT2G33255, AT5G42370, AT4G14920, AT1G73660, HB52, AT5G27930, AT1G26640, AT2G43990, AT5G19900, AT4G23390, ARA12, DCL1, AT4G05340, AT1G71370, AT3G14855, AT4G15053, AT1G09520, AT2G44830, AT5G09670, AT5G58595, AT2G24250, AT3G47510, AUF1, LSH10, AT2G38820,
NIC1, AT1G49980, AT3G22520, AT2G05185, AT5G18037, AT3G15930, AT1G65050, AT5G51780, ACA.l, EMB2024, APL, MIR169c, AT2G44280, SNRK2.5, AT5G01290, AT1G59740, AT3G46020, AT4G22290, ING1, AT5G07315, AT5G14860, AT2G38920, AT3G62380, AT3G48440, AT1G29500,
AT3G61290, AT1G29490, AT4G16360, ADF4, RUL1, AFP1, AT4G05631, AT4G03380, AT3G19030, AT4G00840, AT2G42550, AT5G06800, AT3G10030, MEE51, AT1G03935, AT5G43211, AT2G29150, AT2G32190, LBD39, AT1G20940, AT4G39290, AT1G76620, AT2G30450, AT2G43460, GFAT,
AT4G39986, AT3G59120, AT2G40815, AT3G10195, PEX19-1, AT5G47740, AT2G41835, EXPB3, TPS12, AT2G03930, rps15ae, MYB107, DRB4, AT5G15950, AT3G21465, AT1G73930, GGT1, DWF5, AT1G33900, AT5G10150, ACD1-LIKE, AT1G61170, GBSS1, AT4G22760, STR18,
AT3G54910, AT2G04690, AT4G14250, AT1G29370, AT1G72460, AT5G43745, AT5G59260, PLAT2, NdhL, PELPK2, AT3G06760, MEE60, AT1G49470, HEI10, APS1, AT2G38030, AT2G22930, NF-YC4, EIF4A-III, AT5G62240, GLIP6, RCD1, AT3G61389, PI-4KBETA1, SDR4,
HOL1, AT5G14430, AT1G79950, AT5G09290, PAE2, AT1G75770, PAA2, AT3G47010, AT2G34060, RLP16, AT3G18840, AT2G14878, EIF3K, AT2G46787, CKS2, SUMO1, AT3G46600, FRS8, AT5G42150, AT3G04485, AT4G11560, AT3G55860, AT1G56345, CLF, AT3G11320,
GATA9, SAT32, AT2G13295, GGPS6, AT1G61780, AT3G47130, AT5G25080, AT3G32052, RTFL1, AT1G56620, ACA1, ROXY2, PDE135, AT5G54630, TET13, AT5G13200, TT1, OTP81, SYP81, AT1G49350, RSH2, VPS28-2, AT4G28181, AT3G46540, ERD10,
AT5G52690, MIR863, GATA20, AT5G03668, DXR, TRN1, AT4G08210, AT3G12370, DELTA-VPE, RBCS3B, AT1G52590, EDA7, AT5G65530, AT1G72890, AT2G47740, SKP2A, AT5G58375, AT5G47700, CUL1, GPX6, AT2G42900, WRKY57, ATG8B, AT3G24030, PGIP2,
HSP1, AT4G31620, AT1G51370, AT1G28695, HMG2, PATL1, ICME-LIKE2, RAN2, AT4G21950, AT1G52930, AT5G59450, AT5G25920, TPS21, CBL5, SDH2-3, PMR6, AT4G01330, APX5, PHT1;7, GA2OX7, AT1G27530, AT4G32140, AT3G10510, AT3G10750, AT2G37840,
AT5G14110, CLPB3, AT5G17580, AT3G47180, AT2G14830, AT3G01750, OTP70, SPDS3, ALG3, GLB1, RR14, AT5G62970, PRPL11, AT5G38750, AT5G28300, UPL1, AT1G73970, AT5G45230, AT1G27480, UBC23, AT1G54890, AAP2, MIR157a, EMB1789, NAS1,
AT1G24580, AT1G50470, DME, AT5G18040, AT4G05136, WIH3, HCF208, AT1G17940, TBL10, AT1G54920, LBD35, AT3G07025, AT3G08520, AT5G08320, AT5G02021, BBX12, AT1G19740, ERF13, YUC2, AT4G19010, AT1G20015, AT1G64920, AT1G75260, AT1G62050, ABCA11,
AT4G36440, AT2G02050, AT4G16807, AT2G43141, CAL, AT1G78470, AT5G43410, AT1G74453, AT1G11850, ATG8F, AT3G09360, DOG1, MAP18, AT5G41510, LCR15, TIP1, AT5G05910, EMB2753, LPAT4, AT4G27640, GolS5, AT5G06125, NRPE5, AT4G28430, AT3G07710,
HRS1, AT2G41910, AT3G09670, TCP10, PROPEP5, AT3G18291, ARO2, AT5G63250, AT3G20980, AT2G46915, AT5G38400, AT4G33660, AT1G04230, AT5G36930, AT1G24360, CRR28, AT2G44320, AT2G12977, AT3G62040, AT5G18940, NET3C, AT1G79540, OPT1, MIR840, AT5G41560,
AT3G04500, AT1G26762, AT1G49730, AT3G07450, STT3A, AT4G18180, AT1G09195, AT1G72410, AT1G47570, AT4G30050, AT4G03038, AT3G14340, TOM22-I, AT3G14920, AT1G08180, HSP17.6A, AT1G05280, AT4G00940, PIS1, BFN1, TBL11, AT5G65560, AT3G06868, AT1G31990, LEA14,
ABI1, PTAC18, UGT73B5, AT1G80720, AT2G41820, FBS2, AT4G32460, AT4G14500, DDI1, MYB90, AT3G22580, AT2G30430, AT5G50361, PSKR2, AT5G54760, JAZ6, AT1G06270, GLYR1, AT5G59770, AT4G18930, AT4G29260, AT5G51180, AT4G36945, FUS9, AT2G01023,
RPN12b, AT1G63230, AT5G57890, AT2G24205, AT3G01760, AT1G28281, AT1G05410, AT5G13140, FAS2, AT4G05270, AT3G11150, AT1G66500, AT5G51260, AT5G66980, AT4G10815, AT1G73440, AT5G65120, AT2G41130, AT1G69325, TCP2, RAP2.11, APO2, AT5G15500, XYP2, AT5G18910,
RIC1, AT5G13660, NPL41, AT2G27900, CYP76C5, AT1G80890, DRIP2, AT2G46100, AT3G22250, GRF6, ETP1, AT4G20340, AT5G27290, MIR169n, AT1G54410, AT5G65575, AT1G25520, AT4G16695, AT3G04480, VDAC5, SEN2, DMC1, MIR393b, AT1G68660, AT1G57790,
BAP2, ESP, AT1G48400, AT1G01240, UEV1D-4, AT1G51090, AT5G66050, AT4G18372, AT4G33865, AT1G09245, MYB78, AT1G27550, AT3G49540, AT3G51632, AT4G19410, AT5G66005, AT3G54800, AT4G14548, AT3G57460, AT3G60320, AT5G02760, IQD29, FRI, AT1G12960, TIM23-1,
BXL2, AT5G48790, AT3G25810, AT5G12120, AT3G05600, AT5G11020, AT5G42430, AT5G60250, AT1G06000, AT2G42390, AT2G22110, AT5G58330, AT5G59480, AT2G21920, AT1G01210, AT5G52820, AT4G37380, AT1G47395, ENODL16, BETA-TIP, AT3G53390, AT1G20500, AT5G05520, AT1G62920, AT5G52550,
AT4G00560, RS31a, AT5G24350, AT1G79210, AT4G31350, IPMI1, DL1, AT5G65166, HINT3, TUB5, BZR1, DIR6, AT1G22850, AT5G55690, SS2, AT5G14050, IGMT2, SLG1, UBQ7, SYP124, AT5G43175, FAB1C, PUX3, AT3G24760, AT5G41320,
AT5G09450, AT4G22265, AT3G14560, EXLB1, AT1G73110, AT1G15760, AT1G26690, PES1, AT5G63060, AT4G34500, ATSK12, AT1G70350, AT5G16450, AT5G49200, ALN, EMB2247, AT2G43780, LOG7, AT4G28180, PR4, AT2G40230, WRKY69, AT5G27470, AT1G30600, SK41,
AT4G08670, AT5G51520, AT4G11750, AT1G55175, MIR172e, AT2G20362, AT1G33860, HVA22E, TPS03, AT1G21680, INT4, AT3G05130, PTAC6, ANL2, AT3G48275, AT2G20330, PGDH, AT2G30350, AT5G17740, AT1G75166, AT1G67020, AT4G35750, AT3G61962, AT4G02860, AT5G25754,
CEP3, Cand3, NUC-L2, CDKC;1, AT5G44040, AT1G22510, AT3G47560, AT5G05220, TBL15, AT5G09710, UPL6, AT5G40450, AT4G14280, HPT1, AT1G19000, AT4G39190, AT5G47380, AT5G26010, NAKR1, AT1G73050, NMNAT, JAZ8, AT5G60090, AT3G12410, AT4G17960,
AT1G19660, DGK4, AT5G52700, PRA1.A1, AT5G51570, AT5G62110, AT3G58320, UPS1, AT1G21940, SPX3, AT5G01881, AT3G62930, AT5G52160, AT1G75295, GASA2, AT1G61710, AT5G37790, AT3G18170, AT2G45023, AT3G51940, PHF1, RANGAP2, ERG28, AT1G23110, AT4G26660,
AT3G61763, AT4G25940, AT2G39610, AT5G03435, AT1G01400, AT3G52730, AT4G38950, PIN5, GATA6, AT4G13955, ERD9, AT3G14240, AT5G14230, AT2G40120, GPX3, AT1G01305, AT1G15230, AT5G54560, AT4G03040, SOB3, AT2G31290, AT4G24880, AT5G40100, MGP4, MORF4,
AT1G09680, AT2G44700, AT5G03545, FWA, AT4G18080, AT1G68680, AT4G31355, AT4G18205, ATG8H, SUS3, ADF8, UCC2, CNGC13, U2.5, EMB2762, FBA5, AT1G15772, AT1G28350, PWD, MAP1C, UMAMIT31, AT1G30960, AT3G54130, CIP7, PUM4,
AT1G05340, AT5G54920, PROT2, AT1G67540, ASN2, AT5G65820, DOT4, AT5G54700, MOT1, emb2170, AT5G03460, PAI1, AT2G14045, AT2G34160, PSAG, AT3G27860, MIR447b, AT4G15690, AT1G48230, NPX1, AT5G20160, AT1G10400, AT3G48980, AT2G43340, AT4G32670,
AT5G61990, LURE1.1, AT4G26450, AT3G52345, SAUL1, ASN1, AT3G20362, AT5G23575, AT1G16705, AT5G14020, AT5G14880, TAS1C, ZYP1a, AT3G16175, AT1G06260, AT5G41605, NDA2, AT5G65580, SR45a, AT5G51440, AT3G09380, AT5G28040, CLPS3, WRKY39, MYB119,
AT5G25475, AT4G01328, UKL4, AT3G26360, THA2, AT3G21710, VTI13, AT1G16350, AT3G10250, RPL27AB, AT5G61530, AT3G27968, AT1G56350, CYTC-1, NAKR3, AT5G11490, AT1G16445, AT5G65615, AT3G63070, MEE13, AT2G17650, AT5G45470, AT2G21160, AT1G13810, HAE,
AT5G04386, AT1G21010, AT5G03450, MPS1, AT3G44830, AT3G15630, AT2G39270, AT2G32070, OTP87, PIRL7, GRF7, SUVH2, AT3G46850, AT3G61035, UTR1, LEA4-5, LCD1, AT3G49810, AT2G01600, AT2G18910, GSO1, AT1G14490, AT1G09645, AT3G10060, AT5G64460,
AT3G15395, AT1G56400, AT1G69210, AT4G20030, AT5G53730, AT1G28590, AT1G08350, SUFE2, HCF244, ACD11, AT4G05430, NFD4, AT3G02300, AT2G22370, AT1G04090, AT2G16980, AT2G35090, RIN4, AT1G27860, MYB121, AT1G23350, AT5G16590, U49.1, PXMT1, emb1027,
HK3, AT2G18670, AT1G30280, AT5G02970, RTFL12, AT1G67860, TBL9, AT1G07300, AT5G22670, SUMO2, AT4G24440, EMB2794, AT1G08005, AT5G16420, AT3G27970, AT1G28000, GulLO7, CHX3, STP2, AT5G14260, AT1G10586, AT1G03810, KRP2, AT2G26865, AT5G66560,
SVL4, RLP3, AT3G56200, AT5G51010, AT2G20050, ERF1-1, AT1G11510, ARC5, CCB3, AT5G03390, AT5G36960, AT5G45170, VLN5, ATXR6, AT5G52882, AT2G25737, GNA1, ENDO3, AT1G64370, AT4G35030, BPS2, AT5G35698, ELF4, AT3G57980, AT4G02005,
scpl28, FADA, PIN1AT, MES7, AT2G04360, AT1G74456, AT3G03080, AT1G15610, ABH1, MIR169f, UGT73D1, GSR 1, AT4G28703, AT5G32613, UGE5, EMB3111, GAUT15, UXS5, AT4G30260, LBA1, AT1G03545, AT1G28880, AT1G49475, AT4G33560, AT4G17990,
AT3G62820, TDX, AT5G10740, ZPR1, AT3G24510, AT3G03210, AT5G58030, AT5G52270, AT3G47410, AT1G07930, AT2G41640, UXS6, AT5G61570, EXPA18, RTH, AT1G26170, SULTR1;3, AT2G33950, AT2G34540, PIP5K1, AT5G43180, AT1G65295, AT5G60285, AT4G11570, AT2G33910,
AT3G61690, AT1G04850, AT2G18465, AT1G61180, AT5G56920, AT3G58230, PP2C74, PAP8, AT1G67530, ORP1A, AT3G02220, AT2G09795, AT2G41190, AT4G21640, AT1G78750, AT4G19800, AT3G08680, AT2G17300, AT1G36940, AT4G24810, COX15, AT1G06480, LUP2, AT2G36261, MYB2,
AT1G71280, AT1G04670, AT4G02733, NFXL2, RAS1, AT3G44783, CLASP, AT4G01740, AT5G52080, AT1G18980, CXIP4, AT5G02850, GGPS4, AT5G46630, AT3G52670, AT1G34041, AT5G47970, IMS2, TAFII15, AT2G32170, PEX6, SPD1, AT5G11416, CCD8, AT4G12810,
AT5G22890, AT2G38070, MO1, AT1G57710, FC2, GDCH, AT4G01170, AT3G13480, SIGC, CID13, AT2G01100, NIK2, AT2G02590, UBQ3, SETH5, AT5G37590, MIR169l, AT3G18580, AT4G35870, APE1, scpl50, CRR42, PRA1.A2, GID1A, MIR472,
MAPKKK20, AT1G19460, SCP2, NTMC2T5.2, EXL5, AT5G36190, TTL2, AT1G64380, CHL, AT3G62310, CHX4, AT1G17860, FLA18, AT5G28470, AT1G59780, AT4G15990, TNO1, AT1G33475, EDA1, AT1G63280, AT2G36510, AT3G29270, AT2G46170, ITPK1, AT5G54790,
AT5G39890, AT5G53360, AT5G27440, AT3G07565, AT5G05640, AT4G10140, AT3G45673, RD28, AT5G16940, AT1G77682, AT5G59732, AT1G78800, AT3G23245, AT2G19680, AT5G10620, AT5G62623, AMS, AT2G22080, AT3G04820, AT1G10652, TCP12, AT3G19320, FMO GS-OX2, AT2G07360, AT4G32760,
STH, NHX8, AT1G20800, AT5G48310, AT4G03450, UBQ13, AT4G19070, VRN5, AT1G59570, AT5G16870, AT5G39471, ATSRL1, CYCP3;2, AT2G15110, AT1G19690, SFH12, HTA12, AT1G04340, HMT-1, DREB26, AT4G26965, RABG3c, AT2G43230, AT3G58720, CAT3,
AT4G20770, MIR319b, AT5G47928, ILR1, GK-1, AT4G14385, AT4G17565, AT2G34930, AT2G26100, AT3G24929, AT1G79990, AT1G80940, AGO4, MGP1, AT4G19112, AT5G22690, AT5G18740, AT5G01460, SLY2, SDT, MYB95, AT1G55530, CYP76C7, AT5G51170, AT4G16000,
AT2G44340, AT5G14680, AT2G05400, UGT76B1, AT1G29195, AT1G50100, AT5G09270, AT2G25220, LINC4, AT4G02090, AT1G22100, AT1G11630, AT1G63480, AT5G42620, AT5G26190, AT1G04660, AT5G04690, AT4G26010, AT4G33160, AT4G11030, IPK2a, GCL1, AGL56, BIM3, AT5G56368,
UREG, AT2G31345, AT2G34360, AT1G52460, LCR58, DiT1, AT5G63290, AT5G09310, RDR6, AT5G53080, AT4G14251, AT3G06530, AT3G49100, AT1G62181, KCS13, AT3G57120, CCOAMT, APG8H, AT1G04790, XDH1, AT2G35080, PUM22, AT4G11680, AT5G27300, AT5G08415,
DCP1, AT2G31490, AT1G01453, AT5G40520, AT2G36500, PLSP1, AT2G46567, AT1G76910, AT1G01230, MTM2, AT5G15870, PCS1, AT1G30016, PDK1, AT1G68670, AT5G08300, AT5G58020, GAD4, LAX1, SPX4, AT1G50920, AT5G41120, AT5G37400, TRM10, AT4G33400,
AT4G00390, EIP9, AtIPCS2, AT1G71140, AT5G66535, AT5G54375, AT5G27730, AT1G32810, RBL10, AT3G51020, AT2G33420, AT2G33006, AT5G50990, AT5G18550, AT2G22460, AT5G08220, TPI, AT5G63240, AT5G14980, AT3G03990, AT5G53030, AT2G22030, AT2G03270, AT1G27210, AT5G64820,
AT1G29840, AT5G16070, AT1G30800, VIP5, AT5G38396, AT4G13505, AT5G32450, EXT13, RNEE/G, AT5G49210, AT3G22421, ECR1, LRB1, AT4G16710, AT1G71240, GALK, AT3G61715, ATMRK1, AT1G74370, AT3G50170, UMAMIT45, EXO70D2, CYSD1, AT5G33370, PAO5,
AT1G54550, LCR10, NAGS2, AT4G29680, GRF11, SNM1, AT1G78020, AT3G56220, AT5G16960, VPS46.1, AT5G15880, CHR17, AT5G16330, AT5G59600, AT3G05150, AT5G37010, AT3G09000, AT5G35960, RBP47C, AT3G47830, AT4G11040, emb1692, AT1G17340, APT4, AT2G30730,
AT5G64180, NAC042, MIR846, AT5G67540, WRKY20, AT1G12845, AT5G54540, AT5G07590, ELO1, GLR1.3, AT1G07050, IQD12, SKIP16, UKL2, CER1, AT1G30300, MSL4, COP13, AT3G23330, RP2, AT5G35460, MIR395e, AT3G14260, ATJ6, RABG3A,
AT2G38390, FH, MYB3R2, AT4G35270, AT5G12150, AT3G58520, PP2-B6, AT5G08090, LecRK-I.9, AT3G02832, AT1G67950, AT1G30660, MGD2, S6K2, AT4G12490, AT4G31440, GATL3, AT5G40405, AT1G20230, AT5G64490, GDH3, AT4G29360, AT5G42765, AT5G09995, MBF1A,
UBP19, AT2G22180, CYCB2;3, GAUT6, AT3G01572, AT3G26440, AT2G43880, AT3G60540, GATA10, CHR8, AT3G47100, TPR15, AT2G41945, ATG18B, AT1G55360, AT2G06000, AT1G03960, AT2G43250, NDC1, GDH2, AT5G54090, AT5G12070, AT5G28150, AT5G48960, AT1G54070,
PTAC3, AT1G61480, AT5G03490, AT3G47840, AT4G01230, AT5G50460, CAM5, AT3G27390, TET14, scpl21, INT3, AT3G24180, AT5G56840, RALFL2, MIR781a, AT4G28350, CLT3, NRT2.7, AT1G55690, NIP6;1, AT1G16825, AT1G07190, GH9B11, SUV2, PUB23,
AT1G20110, ARPC4, AT1G70280, AT5G14120, AT3G01940, AT3G21470, AT2G40720, MRN1, AT2G36895, AT2G27140, UBA 2, AT5G62140, AT3G59270, AT1G02150, UBQ5, AT5G13770, AT1G79870, AT5G38820, AT1G27060, AT2G41780, PIP2E, AT2G32150, PEX3-1, AT5G03110, AT1G27695,
AT5G24740, AT2G24780, ATCHR12, AT2G41590, AT1G20070, AT4G31340, AT1G05040, AT3G13150, AT4G04790, SMT2, PME1, AT3G45620, B120, AT4G08230, AT5G57340, AT5G25640, SULTR3;5, AT5G16200, BBX28, AT1G06640, AT1G21327, AT3G28430, AT3G16712, AT4G14290, AT2G32350,
SIG4, GLIP7, WRKY9, MIR399b, AT3G07260, AT4G25370, EML1, AT4G40042, AT2G46420, NAC006, AT3G45248, ACR8, AT3G10440, AT5G18630, AT2G28460, AT5G40970, AT4G39745, AT1G19970, AT1G28750, AT2G17280, AT4G02425, AT4G12334, AT1G50950, AT2G37195, AT3G19530,
FRO2, HST, AT2G25910, TPR6, PSAE-2, AT5G17120, AT5G53592, AT3G01800, AT5G18920, AT4G15630, AT1G17150, FYPP3, HB-12, AT3G62240, AT4G16030, AT2G35070, AT5G64270, AT1G71290, RHD4, AT4G17410, AT5G65495, AT4G00585, AT1G29240, AT4G08540, AT3G46614,
AT4G12700, AT2G24300, AT2G40710, AT4G25315, APD2, AT1G17540, AT4G38070, AT4G32342, AT3G03240, AT4G21110, TT16, AT2G26030, AT4G32290, KEA5, PAB1, ROPGEF6, AT4G02610, AT2G38365, GAE3, BR6OX1, CYCA1;2, PTB1, AT4G13030, AT3G56250, AT1G24040,
SNZ, LPPepsilon2, AT4G31130, NRB4, AT2G30000, C2, SEC8, AT5G09711, CYP81D3, RSY3, AT1G19040, AT1G54575, AT5G15080, ORC4, EIF3C, SEC22, XERICO, AT1G02480, RPL12-A, AT1G20640, AT1G09150, TIF3C2, AT3G13882, GR1, FAD3,
AT5G04045, SGT, AT3G04732, AT4G15700, AT5G56570, NDPK1, AT5G67490, AT1G64360, AT3G03776, AT5G57640, AT3G45910, AT4G12680, AT1G07795, EIF4B2, AT3G27220, RbcX2, AT5G43200, NUDT4, AT5G57820, COR15A, AT4G26701, AT5G23840, AT1G80880, AT5G62400, AT3G16590,
AT1G06170, AT5G58990, AT5G43210, SQD2, VHA-A1, HPL1, GDU7, AT3G44510, AT1G27090, CYP712A1, VSR5, AT1G73020, AT3G28190, AT5G66330, AT3G28460, ADF1, AT2G30320, MT2B, AT3G13277, ATPMEPCRC, G6PD2, AT4G19750, AT4G34419, AT3G59620, AT5G27980,
AT3G27900, WRKY64, AT3G27600, AT1G68260, AVP1, UBQ10, AT1G54400, AT3G11770, AT4G17070, AT1G57720, AT5G24050, AT4G33390, AT5G16930, AT2G40205, AT2G24020, RHD6, PCN, scpl23, IMPA-6, AT2G44010, TET6, AT2G24970, AT3G03060, EMB1144, AT3G02910,
AT4G19110, AT5G53048, AT1G74205, AT3G29300, NCED6, AT5G10770, AT3G27555, AT1G45545, CYP71A14, Tic20-I, SPS2, ATERDJ3B, AT3G45950, AT5G47420, AT3G02065, FBD1, AT4G18850, MAKR2, AT3G47940, AT3G59320, DPB, AT3G52700, AT1G43145, AT4G35690, AT2G25510,
AT3G55710, AT5G49380, AT2G42970, AT5G17090, AT1G32375, AT2G02720, AT3G23390, AT3G62970, AT3G58060, XTH28, NRPB6A, mtLPD2, SUC2, UBP5, AT4G06688, AT3G61340, AT2G17030, AT3G47590, AT3G16750, AT2G01740, AT5G05820, AT5G41800, NRT1.5, RLP20, AT5G14600,
AT3G04270, AT4G19820, AT4G00905, SEP4, AT4G26810, MIR447a, SUC1, AT4G16790, AT2G42388, c-NAD-MDH1, AT2G46160, ENODL9, PAP10, AT5G20060, MIR850, SGR2, AT1G32910, AT5G10210, AT2G37240, MGT9, TED4, AT2G29040, AT5G15320, CUTA, AT4G02820,
ORG1, AT5G60700, AT3G29140, PABN1, AT1G08040, AT2G36145, AT1G33090, AT3G43110, AT3G09130, AT3G52440, AT3G07070, PRXCA, ABCI11, AT3G62650, ZIP9, AT3G59870, AT2G42650, AT1G02300, AT3G55430, AT1G78310, MEE26, AT2G15340, PFA-DSP3, AT3G25790, TRM82,
AT5G19740, EMF2, ECA4, AT1G15530, AT3G07930, MRE11, AT2G43730, CAX6, AT3G55960, bHLH38, UGT74F1, AT1G44780, AT1G09040, AT4G33370, GDPD5, AT3G57350, AT2G41233, AT1G74940, CYCA2;1, AT4G30820, AT1G52550, BME3, AT2G32000, AT5G37430, AT1G32360,
AT1G78830, AT5G45630, VPS35B, AT4G02340, DPL1, AT3G25400, AT4G32110, TSO2, PUM14, AT1G29380, SURF1, AT1G70470, AT5G46310, AT5G04700, AT4G29120, AT5G11970, UBC30, ZPR2, AT3G52302, AT3G58900, AT5G63680, MAPKKK5, AT5G57580, AT5G07310, CYP96A8,
AT2G40270, AT5G54130, AT4G00234, TXR1, NBP35, AT2G44578, GLIP2, AT1G12470, FRL1, AT1G26580, AT4G23340, AT1G54590, MIR168b, AMT1;1, CTF7, AT1G69890, AT3G44704, FEY, GSTF4, AT1G71980, AT5G07360, AT1G23530, AT3G49055, AT1G78995, AT1G62914,
AT1G56418, LCR59, AT4G09130, GILP, CSLC6, AT1G18550, AT3G51050, HAM4, AT2G27720, AT3G22210, AT5G45560, AT4G23885, AT5G56440, COR413IM1, AT1G80500, APS2, AT2G19530, AT1G78840, AT1G52990, NRT1.9, AT4G38940, AT1G19620, AT5G67265, AT3G15080, FKBP12,
ABCB13, CRT3, SLP2, AT4G21215, AT1G06923, AT3G19550, AT2G26270, Cpn60alpha2, AT4G24950, TROL, ETT, MUM4, DEL3, AT4G26095, EMB3120, AT4G23620, AT5G05830, 4CL8, AT5G19230, AT1G07020, FAF1, SKIP3, TOPP3, PHT1;2, DAR3,
WAKL1, ACBP6, PFA-DSP1, AT5G35690, AT4G38060, AT1G07135, AT4G03811, AT5G66558, XK-1, AT5G58880, AT2G11271, GGT2, DEG14, NRAMP5, AT1G18770, PFK5, RDUF2, MOS11, AT4G19160, AT4G23900, AT4G19200, ACS10, AT1G30670, UCL1, AT5G38580,
TOM6, NTMC2T4, AT1G19370, AT4G34550, XYL4, AT2G30120, AT4G03565, PUM24, DEG5, DL1B, AT3G01570, AT1G61550, AT1G16020, CYP71B11, AT4G37560, SCAMP3, AT5G66390, CXE5, PHB3, BPM4, RS2Z32, AT5G64480, RTM1, eIFiso4G1, AT3G10439
